Gene set: PHOSPHATASE COMPLEX
Species: Homo sapiens
Database: Enrichr library COMPARTMENTS Curated 2025
Set type: proteins located in a subcellular compartment
Resource: https://compartments.jensenlab.org/Search

Genes (54):
PPP1R15A, PTPRA, PPP1CC, PPP1R3F, PPP1R3E, PPP2R3B, PLPP6, PPP1R3C, PPP3CC, PPP1R3D, PPP1R10, PPP1R12A, NCK1, PPP3CA, PPP2CB, PPP4C, PPP2R1A, PPP2R2C, PPP2R5A, PPP1R3B, PPP4R2, PPP3R2, NKD1, PPP1R3A, WDR82,
PPP3CB, PPP2R5E, PPP4R3A, PPP2R5C, PPP1R15B, PPP1R9B, PPP3R1, PDPR, PPP2R1B, PPP2R5B, MRAS, PPP1R3G, PPP4R1, PPP4R3C, PPP1CB, CTDNEP1, TOX4, PPP2R2D, AKAP5, PPP2R2B, PPP1CA, CNEP1R1, PPP2R2A, SHOC2, PPP2R3A,
PPP4R4, PPP4R3B, PPP2CA, PPP2R5D
